Organism: Homo sapiens
Source: Enrichr library NCI-60 Cancer Cell Lines
Set type: genes highly expressed in a cancer cell line relative to other lines
Resource: http://biogps.org/downloads/

Genes (337):
SEPTIN4, SEPTIN9, ABCA2, ABCC1, ABCG4, ACTN4, ACTR1A, ACVR1B, AHNAK, AKAP12, AKAP17A, AKIP1, AKIRIN1, AKT2, ALAS1, ALPG, AP3S2, AQP2, AQP7, ARFIP2, ARHGAP35, ARID1A, ARRB1, ASCC1, ASMTL,
ASXL1, ATF2, ATP8B3, ATRX, ATXN2L, AVL9, B3GALNT1, BCAS4, BCL10, BET1L, BRD2, BTG1, CALCOCO2, CASR, CAT, CBARP, CCDC106, CCKAR, CCNJL, CDC42, CDC42EP4, CDK17, CDKN2AIP, CES1, CHD5,
CIB1, CIB2, CIRSR, CLMN, CNOT3, COL18A1, COQ10B, CSNK1A1, CTBS, CX3CL1, CYB5B, CYB5R2, DCAF8, DDX43, DEAF1, DECR2, DEPP1, DESI2, DGUOK, DHX32, DLG4, DLL3, DNASE1L1, DNMBP, DRC3,
DRC8, DYRK1B, ECD, ECH1, EEIG1, EFCAB14, EGR1, EIF3K, EIF5A2, ELOB, EML4, EMX1, EPAS1, EPN1, EPO, EPOR, ERCC1, ETS2, EVA1B, F2RL1, FAAP100, FADS2, FAF2, FASN, FBL,
FCN3, FEZ2, FHL2, FHL3, FICD, FKBP8, FOXA2, FRMD8, FZD9, GATA4, GDE1, GJA8, GJC2, GNG5, GPR137, GPR4, GPX4, GRK5, GRM1, GSN, GTF2A1, HDAC11, HHIPL2, HLA-E, HMGB3,
HMGB3P1, HOXB5, HOXB6, HOXC10, HOXC11, HOXC13, HSD17B14, HSF2, HSPG2, HTATIP2, IER2, IFITM3, IFNGR2, IFT140, IGF2-AS, IL13RA1, INO80B, IQSEC2, ISOC2, ITGB5, JUN, JUND, KCNMA1, KIF1A, KLHL36,
KNOP1, KPNA1, KPNA5, LGALS8, LILRB5, LMF1, LOC642236, LPAR3, LRP5, LUZP1, LYPLA1, MAP2K6, MAP3K10, MAP3K12, MAP4K2, MAPK11, MAPK3, MAPK8, MAPK8IP3, MEF2D, METRN, MFGE8, MID2, MLF1, MPG,
MRPS12, NABP2, NDUFA3, NFKBIB, NFYA, NHERF2, NME3, NME4, NPAS2, NR2F6, NRG2, NRIP3, NUDT11, NUDT3, NUP98, NXN, OCRL, OGFOD3, OXT, PACS1, PAF1, PAK1, PAK4, PAOX, PAX2,
PBX2, PCIF1, PDGFB, PDIA5, PER1, PERP, PEX11B, PGGHG, PHC2, PHLDA1, PIAS3, PICK1, PIK3CB, PIKFYVE, PITPNC1, PKD1, PLCE1, PLPPR3, POLD4, POU4F3, PPP1R2C, PRICKLE3, PRPF40A, PRTN3, PSMC4,
PTPRH, PTPRS, PUS3, PXN, PYGB, RAB3D, RAB6A, RAB6B, RASGRP2, RBM8A, RBMX2, RHOV, RNF146, RNF5, ROBO3, RPS16, RYK, RYR1, SARS2, SAT1, SC5D, SCD, SEC14L1, SH3BGRL, SHB,
SHC1, SIDT2, SIGIRR, SIRT3, SLC12A7, SLC29A1, SLC35A2, SLC35F2, SLC4A7, SMAD3, SMARCA1, SMPD2, SMURF1, SOCS3, SOX9, SPINT2, SPRY4, SQOR, SREBF1, SRPRA, SS18, SSH1, SSX2IP, ST20, STARD8,
STK16, SUPT5H, SYT1, SYT17, TACC2, TAF10, TAPBP, TBC1D8, TBCB, TBX1, TCF7L1, TFG, TGIF1, THSD4, TIMM50, TM4SF1, TM9SF4, TMEM106B, TMEM135, TMEM41B, TMEM9B, TNKS2, TNNI3, TNNT1, TOR4A,
TP53I11, TPPP3, TRAPPC9, TRIM21, TRPM8, TSEN34, TSPAN15, TSSC4, TUBB7P, TXNIP, UBOX5, ULBP1, UPK1A, USPL1, UVRAG, VAX2, VPS37B, VWA1, WBP1L, WWTR1, YBX2, YIPF6, ZBTB17, ZBTB22, ZBTB7B,
ZDHHC24, ZDHHC7, ZFP36, ZNF143, ZNF264, ZNF331, ZNF343, ZNF365, ZNF408, ZNF419, ZNF550, ZNHIT6

Set: PANC1
